Gene list: PMC7788102-mmc1.xlsx-Sup Table 1 Group 1 UP Down-Unnamed 1
Species: Homo sapiens
Database: Enrichr library Rummagene signatures
Study: PMC7788102
Set type: gene sets mined from supplementary tables of open-access papers
Resource: https://rummagene.com/

Labelled up (46):
CCR1, CD19, CD22, CD274, CEACAM1, CEACAM5, CEACAM6, CEACAM7, CLEC5A, CR2, CSF1R, FCER1A, GP1BB, HLA-DMB, HLA-DOB, ID1, IFIH1, IKZF2, IL18R1, IL18RAP, IL1RN, IL23A, IL2RA, LEF1, LILRA1,
LILRA2, LILRA3, LILRA4, LILRA6, LILRB1, LILRB2, LILRB5, MS4A1, PSG1, PSG3, PSG4, PSG6, PSG7, PSG8, PSG9, SLAMF1, TBL1XR1, TCF7, TLR5, TNFRSF13B, TNFRSF13C
